mitochondrial ribosome assembly
Aspergillus nidulans FGSC A4, Gene Ontology annotations

The aggregation, arrangement and bonding together of the mitochondrial ribosome and of its subunits.

Identifier: GO:0061668
Parent terms: is a ribosome assembly
Child terms with annotated genes: mitochondrial large ribosomal subunit assembly (2)
Aspect: biological process
Evidence codes: IBA biological aspect of ancestor

Genes annotated directly (1):
- rrg9 (mitochondrial ribosome assembly protein RRG9): involved in, IBA

Further genes annotated to more specific terms (2):
ANIA_00757, ANIA_04708
